# DG(20:3n9/0:0/18:2n6)

Organism: Homo sapiens
Source: Harmonizome dataset HMDB Metabolites of Enzymes
Set type: metabolite
Association: protein-metabolite associations by manual literature curation
Measurement: association by literature curation

Genes (108):
AGK, AKAP13, ARAF, ARHGAP29, ARHGAP45, ARHGEF2, ARHGEF28, AWAT1, AWAT2, BRAF, CDC42BPA, CDC42BPB, CDC42BPG, CDIPT, CDS1, CDS2, CEL, CHPT1, CIT, DAGLA, DAGLB, DEF8, DGAT1, DGAT2, DGAT2L6,
DGKA, DGKB, DGKD, DGKE, DGKG, DGKH, DGKI, DGKK, DGKQ, GAL3ST1, GMIP, KSR1, KSR2, LIPC, LIPE, LIPF, LIPG, LPL, MOGAT1, MOGAT2, MOGAT3, MYO9B, PCYT1A, PGS1, PITPNM1,
PLCB1, PLCB2, PLCB3, PLCB4, PLCD1, PLCD3, PLCD4, PLCE1, PLCG1, PLCG2, PLCH1, PLCH2, PLCZ1, PLEKHM1, PLEKHM3, PLPP1, PLPP2, PLPP3, PNLIP, PNLIPRP1, PNLIPRP2, PNLIPRP3, PNPLA2, PNPLA3, PNPLA4,
PRKCA, PRKCB, PRKCD, PRKCE, PRKCG, PRKCH, PRKCI, PRKCQ, PRKCZ, PRKD1, PRKD2, PRKD3, RAF1, RAPGEF2, RASGRP1, RASGRP2, RASGRP4, RASSF1, ROCK1, ROCK2, SGMS1, SGMS2, SLC27A1, STAC3, TNS2,
TRPC3, TRPC6, TRPC7, UNC13A, UNC13B, UNC13C, VAV2, VAV3

Link: http://www.hmdb.ca/metabolites/HMDB56237
